ZNF93 (zinc finger protein 93)
Homo sapiens, ChEA3 tissue library, upper GI

Content: genes co-expressed with the factor in samples of this tissue

Co-expressed genes (300):
HACL1, RPS24P16, CBX1P2, POMC, SLC35F1, BRINP2, KRR1P1, MTATP6P27, FAM86LP, RPSAP74, STMN1, RP11-654E17.2, TRIM60P14, APOOP5, FTH1P1, ZNF887P, NEK9, CTD-2235C13.1, APOF, ACYP1, XYLB, RP11-481K9.4, RNASEL, KRABD2, TMEM179,
RP11-333E13.2, RPS16P8, IL1RAPL2, AP002381.2, RPL17P43, CHEK1, RPL29P14, LL0XNC01-116E7.1, RP11-452K12.6, SELENOV, FNDC9, AP000350.6, XXBAC-B444P24.10, CUTA, HRH3, NKD2, AC005786.3, RHEBP2, TRAPPC13P1, H1-8, RP11-368N21.1, PFN1P9, RP11-155G14.1, RP11-269C4.1, NDUFA3P3,
CTD-2349P21.1, DNALI1, RPL23AP97, NR4A3, RNF130, AC004076.7, RP3-454G6.2, OSCP1, RPL10AP3, RP11-297B17.2, CCDC28A-AS1, RP11-22B10.3, MPPED1, RIPPLY3, CTB-1048E9.7, JAKMIP2, RP11-190C22.1, AC069154.4, ECEL1P2, ITPRID1, PCDHA11, APOBEC2, ARID4B, P4HA3, RP11-112N23.1,
ERC2, SOX4, GRM4, GUCA1A, PMS2P2, CFHR3, RP11-389O22.5, INTS10, FIRRM, PTPN20, NNAT, RPL10AP5, ZFP69B, ADH4, MTCYBP14, CTD-2124B8.2, ING3, FNIP2, NKAIN3, AC002398.9, MRPS33, UTP3, ZNF815P, RP11-1264N5.1, SLC2A14,
ZDHHC15, RPL7AP30, CACNB3, SCRG1, MED31, BOLA3, KCNA1, ZNF501, GOSR1, CCDC28A, NEUROD4, TAS2R14, WASF4P, DAOA, PCLAF, WTAPP1, RPL35P9, HCN2, SLC25A18, RPL31P1, CPNE5, DUSP26, AC013470.8, FAM3B, BCL11A,
C8orf48, TMEM243, SOX5, CKLF, DDX25, TOMM6, CENPC, NDUFC1, KRT18P55, OLFM3, PCDHA7, SLC49A3, STMN2, RPL17P1, MEX3B, BTNL2, CR2, RP11-54O7.10, KLHDC2, RPS26P11, RPL10L, MTCYBP28, NDUFS8, RPL7AP60, GEMIN8,
RPS26P54, NUDT10, ODAD2, CIB2, ZNF860, PSME3IP1, FRG1EP, DHFR, PSD2, ASF1B, ATP6V1F, CDH15, EIF5A2, OTUD6A, AC104634.3, DNM1P46, FHL5, AP000705.8, FIGNL1, RP11-367G18.2, TRAIP, COX6A1, ATRIP, GPN3, RP11-206L10.8,
PFDN1, TEX21P, RP11-44D5.1, HSPA4L, RPS20P14, PIN4, RLN2, CEP135, MRPL52, RP11-54D18.2, RPL35AP26, RPS26, TMSB15A, KANSL2, NDUFA6, C5orf34, RP11-7D5.2, CCDC18, PPP1R14B, RPS3, SETD4, HSPA13, AC022210.2, RPS5, RBP1,
THRB, DNAH17, NMUR1, MRE11, PABIR3, TBCC, NR4A2, P2RX5-TAX1BP3, RELL2, MTND1P22, IL20RA, SP140L, RPL12P28, PCMT1, MCRS1, RPS27P29, MPIG6B, PIBF1, DCTN2, SMIM10L1, TRMT10C, SNRPG, CHN1, AKR7L, NDUFA3,
CBLN2, E2F2, RRAS, RP11-366M4.2, SEM1, PCGF1, RFXAP, CH507-9B2.1, VSTM2B, IRAG2, MRPL27, RPS6KL1, PFDN5, CASQ1, NDUFB6, CENPH, ZNF654, ZNF573, MCMDC2, EAPP, RP1-22N22.1, RAD9A, GPR162, CKS2, NUDT5,
ADGRG4, TET1, NDUFB1, FNBP4, LSM4, GEN1, LSM3, ANKMY1, LOC102724594, IQCJ, TULP1, NPIPB11, ZNF420, ATP6V1E2, DNAJC9, RP11-170M17.2, OR56A5, RP11-134F2.8, FRZB, FAM149B1, HOATZ, SLC25A14, NDUFB11, RP11-673C5.1, COX6B1,
MLANA, ESD, COQ7, CFAP20DC, PCDHB19P, CDK4, SCRT1, PANO1, FAM111A, TDP1, TUBB1, IKBKB, ZKSCAN4, DDN, ZIM2, TEX22, FRG1DP, CFAP206, DLX5, SGO1, GTF2IRD1, ADAMDEC1, RP11-30B1.1, ZNF492, RPL29P33
